# VEGF-activated neuropilin signaling pathway

Organism: Homo sapiens
Source: Gene Ontology annotations
Aspect: biological process
Evidence codes: IEA electronic annotation; IMP mutant phenotype; ISS sequence or structural similarity

The series of molecular signals initiated by vascular endothelial growth factor (VEGF) binding to a neuropilin protein on the surface of a target cell, and ending with the regulation of a downstream cellular process, e.g. transcription.

Genes annotated directly (2):
- NRP1 (neuropilin 1): involved in, IMP PMID:24863063; ISS (occurs in retinal ganglion cell; part of retinal ganglion cell axon guidance); IEA; ISS PMID:23639442
- VEGFA (vascular endothelial growth factor A): involved in, IMP PMID:24863063; ISS (occurs in retinal ganglion cell; causally upstream of positive regulation of retinal ganglion cell axon guidance)

Identifier: GO:0038190
Synonyms: vascular endothelial growth factor-activated neuropilin signaling pathway; VEGF-Npn-1 signaling
Parent terms: is a vascular endothelial growth factor signaling pathway; is a neuropilin signaling pathway
